# hyperphosphatasia with impaired intellectual development syndrome 4

Organism: Homo sapiens
Source: Alliance of Genome Resources disease annotations
Evidence codes: IAGP association of genotype and phenotype

A hyperphosphatasia with impaired intellectual development syndrome that has material basis in homozygous or compound heterozygous mutation in the PGAP3 gene on chromosome 17q12.

Associated genes (1):
- PGAP3 (post-GPI attachment to proteins phospholipase 3): implicated, IAGP

Identifier: DOID:0070436
Synonyms: glycosylphosphatidylinositol biosynthesis defect 10; glycosylphosphatidylinositol biosynthesis defect 62; GPIBD10; GPIBD62; HPMRS4; HYPERPHOSPHATASIA WITH INTELLECTUAL DISABILITY SYNDROME 4
Parent terms: is a hyperphosphatasia with impaired intellectual development syndrome; is a Glycosylphosphatidylinositol Deficiency
